microRNA: hsa-miR-135a-5p
Species: Homo sapiens
Database: ENCORI (starBase), predicted sites supported by Argonaute CLIP-seq

Targets (1424):
SEPTIN9 ST8SIA3 USF3 TMED5 FDFT1 RMDN3 TACC1 HSD17B12 ZFAND5 LDB2 HAUS6 ADIPOR1 DHX40 MIER2 SSH2 HIF1AN DNMBP MYD88 TCF7L2 PIK3R3 KTI12 SLC25A46 C1orf198 DBI SLC7A1
GJA1 RNF152 PUDP ANKRD52 MDM4 PGR IER2 ARNT ZNF805 MRPS25 RMND5A CRLF3 RPL19 UBL4A GM2A NUDCD3 VAMP2 RTN4 SH3BGRL CDC14B AC124312.1 GLO1 RPL31 LARP4B ANXA7
PAPOLA CDK1 PI15 EPB41L4A BSN DCN LYPLA1 TRPM7 CD164 CDH5 PPP6R3 NUCB1 RFK AL139011.2 SMAD2 PTPRF UGT8 CACNA1E SSR2 UBE4A PSME4 AGPAT3 GPC1 TMTC1 FADS2
BAG4 PCDHGA6 STAU2 RALBP1 RTCB MTCL1 PCDHGA7 AL022238.3 GCLC EMP2 EIF5 CPEB4 NDRG3 SLITRK5 ABCD3 SMC1A BZW1 PCDHA7 SLC2A6 TAB1 PURA PDGFA CYC1 SRSF10 CERCAM
IRAK1 PCDHA13 HNRNPA1 SPRING1 VPS50 FAM3C TMEM50A CDC42BPB CNEP1R1 PCDHGB4 CTCF LRPPRC PIM2 MAT2A POLI TRAPPC6B CNDP2 PPP2R2A ESR1 PCDHA4 COL6A1 MRPL11 SH2D3C ATRNL1 GPM6B
ELK3 SNX27 PTTG1IP KCTD12 PCDHGB3 PCDHAC1 UNC13A GGNBP2 RCC1 TBC1D4 USP42 HMGA1 FBXW7 PPT1 PWWP2A DCP2 DYNLT3 ZRANB1 CLDN11 RAB3GAP2 SH3RF3 DUS4L-BCAP29 IQGAP1 EIF3H NAV2
ZNF718 SH3GLB1 ZNF704 TMEM97 NMNAT2 RTRAF PCDHA5 MAPKAPK2 SEMA3A TRIM2 ZFP91 SLC38A1 HIVEP1 IMPDH1 LNPEP DPY19L1 UBE2D3 SLC7A2 FYCO1 STK4 VLDLR ZNF264 CMTR1 ITGA2 TM2D2
HNRNPA2B1 TM9SF3 SUPT7L NECAP1 RRBP1 FBLIM1 SYS1-DBNDD2 CPLX1 AHCYL1 SRSF11 NUFIP2 LEPROTL1 HDGF ZNF146 MELK PI4K2A CD99L2 STX16 IRS2 KCTD10 TMEM167A MXD1 CNTFR COX7A2L PLS3
TMEM33 EDIL3 LMBRD2 PSIP1 CTIF TATDN2 MAP4K4 OPALIN MRPS12 MAP2K3 CCSER2 KIAA1143 ARFGEF3 RBM38 ABCE1 TOP3A MAPKAPK3 VPS26C PCDHGB6 PRMT6 SNX12 KDR SLC1A2 SKP2 NR4A1
ADRA2A AREL1 PCDHA11 SEC61A2 TNRC6B CNNM1 SLC29A4 HOXD13 UGGT1 SLC35A2 TP53INP1 ZNF792 RBFOX2 U2SURP HNF4A MGAT4A SIAH1 RASSF8 LMNB2 DNAJC16 CCND1 EFCAB14 SLC35A4 SMIM13 SLC9A6
SNRK DYRK1B RBBP9 CCT3 ZRANB2 JPT2 EIF1 ZNF91 NDFIP1 ASPH MCL1 GSE1 PAFAH1B1 RARA STAMBP ZNF367 G3BP2 ABHD12 STRBP APPBP2 PRKAB2 SREK1IP1 SH3GL1 SAMD8 JRK
ZNF675 SPTBN1 JOSD1 ATG13 BAZ1B STK39 ZEB1 AC012213.5 NCAPD2 SYAP1 EGFR THBS1 PCDHA3 MSMO1 HYCC2 FLYWCH2 PELI1 ATXN7 PAQR5 ZNF660 UBAP2 SGPL1 SLC25A5 MTHFD1 MT1E
GTF3A DUSP4 CRTC3 PIK3R2 LRRC8A PDCL SLC25A24 YIPF6 KLB KLHL42 AKAP12 CENPO OSBPL11 PALLD ASXL2 UBE2W LONRF1 CAMK2A RARB IGFBP4 SDCBP TRIR PRKD3 HCN2 RB1CC1
DDX6 PTAR1 SLC8A1 TAGLN2 CALD1 PTPDC1 SNX17 AL355312.5 BACH1 ZCCHC14 CDC42SE1 FURIN RORA LAPTM4B MED13 ZKSCAN1 SFXN1 PPP1CC PPFIA1 POLR1D GCNT2 SEC14L1 ZNF226 PTGFRN MAPK1
ENPP4 COL12A1 PCDHGA10 LIMD1 RNF213 ERV3-1 SELENOH SERPINB9 XRN1 SLC1A3 MTMR14 CHKA PLCL2 AGPAT5 ATP11B ZNHIT6 SLFN11 CAMSAP1 FBXO45 SMG1 ARID5B CACNA1D TP53INP2 PARVA SEH1L
MBNL2 TGOLN2 HOOK1 ESF1 DNAJC11 CDR2L PTCD3 UNG OSBPL8 ELOVL6 CD83 MYORG DDB1 SSX2IP SETD7 ARHGEF2 DHX29 HTD2 TMTC4 STK38L CPEB2 UBE2Z OGT HOXA10 ALG11
DBNDD2 JMJD8 CITED4 SORBS2 SASH1 RAB39B POGK KHDC4 SPARC MSN TADA1 CCNK ZNF362 SLC25A1 COL6A3 PANK3 SECISBP2L IQCE ILF3 HECW2 ESRRA BCAP29 POLR2J XBP1 RBL1
CNIH4 IKZF3 RSF1 MAPK14 MTUS1 ATP11C MFHAS1 EI24 TTC3 AMMECR1 ATAD1 RCOR1 YWHAG AP001931.1 TMEM70 CD46 BICD2 COL4A1 GRIN3A FHIP2A AC007192.1 AL445685.3 RAPGEF6 DSP ZBTB6
MOSMO SPRED2 GSTK1 MAFB HIPK3 DDN NDRG4 CCNG2 DOCK4 HSD17B10 SH3PXD2A ENTPD7 MSRB3 PDGFC RAB11FIP1 ALDH1B1 RFX5 UBB RAP1GAP2 RIMS4 CWC27 VCAN DOP1A ISY1-RAB43 NLGN2
ROCK1 SGO1 SORL1 PRRC1 ZNF543 SLC25A10 LYNX1 DESI2 PCDHGA11 PCDHA12 B4GALT5 KCNC4 DPH1 CRCP DCTN5 GNAQ GTF2A1 SNRPN GCLM PDP1 SLC39A1 ENC1 FAM111A GJC1 PCDHGB5
ASAP1 PNRC2 RIMS1 NDFIP2 MB MRS2 MINK1 LATS1 MRPL30 ARMCX5-GPRASP2 GOT1 COL5A2 TNPO2 ABHD5 TRIM66 AK3 ZDHHC23 TCF4 SLC25A44 C4orf46 CBLB ERLEC1 PRKAA1 RNF114 ACSL4
CCND2 TPM4 TET2 ZBTB35 BTRC DENND5B PREPL EHD4 DMWD PDP2 INPP4A PIP4K2C CADM4 PCDHA6 LCOR GALNT1 SNX5 ARF1 CMTM6 ID1 RNMT ARL5B TNFRSF1B TNPO1 SPTLC2
ZNRF3 CNNM4 UBR4 HERPUD2 SPRED1 TGFBR1 SMPD1 MAN1A1 UBE3A THBS2 ATP6AP2 UBE2V1 ATP2B4 ZNF551 LBR TBL1XR1 PCDHGB2 KCNIP4 AMER1 B3GLCT NOL9 ZBTB24 PLCL1 VANGL1 TNFRSF11B
FCRLA TMED10 TXNRD1 TTLL12 TUB SNX29 NPTX1 GPNMB ELF3 BBX OXSR1 SNAP23 CUL4B VHL ORC6 KLF3 NF2 MEAK7 ASXL1 CTSB SPDL1 WAC CRAMP1 GMNN BNIP1
ZNF320 KIF23 DIRAS2 GABPB2 ARHGDIA KCTD1 GNPTAB MTPN MYC SLFN5 ZNF430 PDE7A ZNF724 PCDHGA4 IRX2 LNPK GMEB1 MTHFD2 FZD3 PCDHAC2 RBM26 POMK ANP32E STC2 CCSAP
CREB5 RNF144B MEF2A DZIP1 KPNA3 CSNK1G3 ZNF140 CYTH3 PPM1H TSPAN17 ZMYM3 CORO1C RPP14 CHMP4B PRRX1 QARS1 TPM3 SEC22C GPRASP3 NBR1 SLMAP WNK4 TSPAN14 MOV10 SEPTIN2
DLX5 PRP4K MYDGF POU2F2 PPARGC1B SPTY2D1 NGRN DENND4C SGPP1 SCRN3 PRLR DTWD2 C1QBP LASP1 RECK DNAJB12 PCDHGA3 STX12 RSRP1 BNIP2 SIRT1 THOC7 ATP2B2 ZNF148 SCML1
LMBR1L ACO2 LRRC58 AGO1 MS4A1 DIS3L GRK3 XPO7 RAP2C EIF4B PTPRJ NUP153 ATF3 TSEN15 SDC2 OAS2 SNX9 DIXDC1 BIRC2 S100P RFX7 WWTR1 TFPI PTPN9 ZBED4
TWSG1 PTK2 PHF20 LARP1 RALA RIMOC1 APMAP MBD6 MMP2 PSKH1 ZNF654 CDCA5 GPATCH8 CAMK2D ERBIN SRPK1 RNF166 YRDC HELZ RTL6 CHRNB2 PODXL GALNT4 RPS6KB1 CDV3
NCKIPSD MIOS MAPRE2 NQO1 ASCC3 USP25 ATP11A PHF20L1 RRP1B BIRC5 PPP1R16B NR1D2 MYH10 MRE11 SCN5A NUDT19 GABARAPL2 PTMA LUC7L3 SORBS1 CD36 TET3 MAP3K10 NT5DC3 MPZL3
SUSD6 PPP3R1 EMILIN2 EGR1 BUB3 SCNN1A LIMS2 ACVR1 CSNK1G1 ST6GALNAC6 USP36 BMI1 WDFY3 RAB6A AK4 CSF1 G3BP1 UQCRB PFKM ITGAV STEAP2 GDAP1 UBE2H TMEM107 SYT11
MTMR4 COX5A NOM1 OGFOD1 SLC30A4 TNFAIP1 EDEM3 LPIN2 KANK1 PCDHGA9 METTL9 MRAS GLT8D1 ZNF629 ZNF236 PCSK9 NCAM1 ZDHHC7 ETNK1 RAB1B SLC19A1 QKI GNB1 MPP2 OVCA2
MCU SEPTIN11 IL6ST PLAG1 XPNPEP3 ZNF800 SLC31A2 PSD3 KLF5 ONECUT2 CLINT1 TRMT61A MPHOSPH9 OTUD4 CDK2AP2 AMOT ZNF652 PPP1R9B PRDX1 AIRIM ZNF827 LIX1L AC107871.1 ABAT FOXK1
CSPP1 MINPP1 TMEM129 MYL12A EML4 CARD8 MYPOP ZFYVE27 RBX1 SMAP2 KDM6B TSPAN9 BAG3 MRPL9 PHLPP2 LPXN RCAN2 MCM8 FBXW2 GBE1 CLIC4 SREBF1 CALML4 PEDS1-UBE2V1 MYEF2
KTN1 TES SSR1 RAB43 KLHL15 GNS GNG12 GOLGA3 MEF2C MED1 SNU13 CHSY1 KCTD15 DUSP5 TNS3 TRAF4 TOB2 COL5A1 UVSSA ASCC2 ZNF107 KRR1 RIF1 MESD TSC22D3
ANGPTL2 TRPC1 DYNLT1 NIN FRMD4A SH2B3 ARIH1 NSD2 PGAM1 N4BP2L1 PLEKHB2 SNTB2 DCUN1D4 CHTOP POP7 IRF4 GBA2 PLAGL1 TICRR MKNK2 PALM2AKAP2 CEP135 CNOT7 SLC25A36 KLHL21
SPSB1 CYB5A CHMP3 FGF2 EFNB1 UBN2 MTSS1 CTPS1 FERMT2 ALDH5A1 PDPR TRAM2 GMFB API5 STIM1 RPRD1A EQTN SRSF6 TACO1 PCDHGB7 SLC39A10 BACE2 ITPKB PFKFB2 ZNF207
PHF13 GSK3B FBXO25 HIBADH TXNIP ZNF143 NR2C2 NPNT N4BP1 PCDHA10 BCL9L FKBP1A ZNF138 SETD5 WDR36 PGM2L1 KDM5B CHURC1 NF1 RANBP9 GATA3 CREG1 HNRNPU STK35 SLC25A32
ABCA1 SMCR8 PDRG1 BBC3 AMOTL2 THOC5 DDX21 GIMAP6 ZDHHC5 E2F2 CREBBP ANKRD1 GREB1L DIDO1 GOLGB1 COX5B BCAT1 SP1 EREG LMTK2 SGSM3 SEL1L QSOX1 EEIG1 ZNF292
DDX3X PCDHGC5 SYT1 RAB1A GNPNAT1 SWAP70 SETD2 AGFG2 KLHL3 MYO9A MARCKSL1 DCP1A SLC6A9 CLIP4 AL358472.7 CD109 SLC39A6 USP31 NUP50 E2F4 PCDH9 CDCA4 ZBTB34 CLCN3 LYSMD1
PPP1R12A LYRM7 RHOG SLC26A2 OTUD3 SPATA2 TMED9 SS18 ST6GALNAC4 CEBPG ARHGEF37 FBXW11 HSPD1 BCL2L11 PITHD1 EBP PANK1 ELMO2 SQSTM1 SLC5A6 PSMB7 TSN GRSF1 NET1 GAS7
CSNK1G2 PURB LRATD2 SLC4A10 LIFR NOL4L PCDHGC3 TMEM181 FLNA TIMMDC1 ZFP1 STRADB HNRNPUL2 CDC25A PCDHGC4 OXR1 ITGB5 MBNL3 DNAJC10 MEGF9 COG4 PCDHA8 BPNT2 ZNF398 C6orf120
SUPT16H PRRC2C ZNF708 MTF1 SOCS4 NEK2 KCNQ5 NHLRC2 SACS CAPZA2 SYNCRIP MCOLN2 ETV3 IGF2BP2 RIT1 MAP3K3 SPON2 SYNJ2 ODC1 LARP4 SP3 SEC62 SAE1 MCAT RTL10
GLYATL1 TGFBR2 MOB1B PBRM1 POLR3A SIKE1 ALKBH5 ADCYAP1 DRAM1 NCR3LG1 CREB3L2 CCDC88A EFEMP1 TBC1D20 HRC FBXO28 MAP1B SELENOT FSTL1 LDLR MED24 ZNF623 LIMK2 ADNP RTL8C
SLC16A6 ZNF253 STX10 ANO6 STAU1 ZNF770 EPC2 ADAM9 CASZ1 MRPL42 KPNA4 DCAF8 ATP1B1 PLXNA2 YOD1 OGDH SNX16 GGA1 ANK3 RNF141 SNX10 TBK1 PCDHGA12 TMBIM6 NFATC2IP
L2HGDH RHBDD1 MMS19 TGIF2 USP46 INPPL1 RCC2 BEND7 MAPRE1 NAB1 KDM2A ADAMTS9 PCDHGA8 SERTAD2 SYNJ1 XPOT LAMTOR3 ARFGEF1 NUCKS1 ILK BATF3 GRAMD2B ZMIZ1 NTM LSS
PCDHGB1 MAF TMEM127 MAGI2 EP400 RAB11A LANCL1 NR3C1 ARL6IP5 IFNAR2 SCML2 PCDHA9 RASAL2 MBNL1 ATP6V0E1 TNC RBM11 MTAP PATL1 SFRP1 PHLDA1 RNF121 LAMC1 KIF1A KLHL12
RESF1 BZW2 PRKAA2 SMAD5 GEMIN2 MAN2A1 CCDC137 TSC22D2 ADD1 UTRN ACOT7 KLHL8 EMP1 CMTR2 PABPC4L LPP LCP1 CDC7 CYB5R5 LTAP1 TMEM245 ZBED1 MRPL19 ILRUN ZNF302
AAMP CYCS NEXMIF TXNDC12 PDXK ATP6V1E1 TAF13 PPCS UTP14C SLC48A1 ASF1A SLC4A7 ERBB3 FBXL16 CSNK1A1 IGF2BP1 CNTNAP1 CHCHD7 SUDS3 LARP1B SRSF2 NECTIN1 MMS22L ATP6V1D PHF2
MAP4 DNAAF5 CHMP1A STK38 TMEM237 AC091167.2 SGTB RGS5 COCH CCN2 KDELR2 SLC7A11 CDK17 PXN TAB3 HPS3 ZFAND3 MSL2 MYO1B AL157935.2 NFATC3 KIAA1549 CHID1 PPTC7 METAP1
TOMM22 FAM168B POC1B-GALNT4 SLC39A9 CTNNA1 TNFAIP2 LRRC59 ENTPD4 IP6K2 PIK3C2A ZNF24 NUDT21 CNIH1 NOP10 PCDHA2 QSER1 CTDSP2 RAB11FIP5 TGM2 RSBN1L ACLY FAT1 NFAT5 NXPE3 HMCES
RAI14 DIRAS1 MTDH WDR82 RAF1 PCYT1A FMNL1 OSBP ORC5 CHML CXCL12 NFYA EIF4A1 STOM SF3B3 AICDA GRPEL2 C1orf226 SRSF3 LIPG CPD TENT5A HECTD3 GINS2 CDK16
PLPP3 TUBGCP5 KAT6A SLC1A4 AEBP2 SLC25A25 RIN2 ALDH2 CMTM3 TOM1L2 ANKRD50 COG5 KLF16 N4BP2 FOXN2 RNF44 LRP11 SLC44A5 PIP5K1A ELK4 XIAP SMPD4 TNRC6A TMCO1 ZNF217
TRIM35 H1-0 SH3BP4 SMC4 MAP2K4 RAPH1 RGL1 WNT10B KCNS3 PCNP SUB1 BCL11A SLC30A6 SNURF PDPN PCDHA1 DDIAS PRCP NUDT5 ZFHX3 PEBP1 PCDHGA5 DESI1 PCDHGA2 AFAP1
GNAO1 TNFRSF10B KLF9 KCNJ2 DDI2 HGSNAT BMPR2 PHTF2 CCDC6 GABPB1 PDS5B LRCH1 SMCHD1 PPME1 MRPL49 ATXN1 ANAPC16 MYO1C TLCD5 VCL ORAI2 ANTXR1 ADGRL2 RNF38 SART3
TRAK1 ZNF275 AQP1 RUNX1 GUCD1 AC008695.1 ATP6V1C1 RAB6B ACVR1B MAP2K7 RBAK TAGLN PI4KB MED4 RDH11 CD44 SCARB2 WASF2 SHE PABPC3 ZNF304 ENAH ZNF589 SLC35B4 ACTR3B
ST6GAL1 POLQ CEBPZOS SUN2 CHD1 ADAR ARPP19 ACTR2 PCDHGA1 BET1L DCLRE1B PGAP1 DST GOPC SCN2A PMM2 HSPA13 FOXN3 SLC39A13 THRB RNF157 RABIF SEMA6A ZBTB7A
